BICR6 UPPER AERODIGESTIVE TRACT
Homo sapiens, Enrichr library Cancer Cell Line Encyclopedia

Set type: genes highly expressed in a cancer cell line relative to other lines
Resource: https://portals.broadinstitute.org/ccle/home

Genes (176):
A2ML1 A4GALT ACE2 ADAM5 ALPG ALX3 ANKRD2 APOBEC3A APOL1 APOL2 ARHGEF37 ARL10 ASPRV1 BCAR4 BEST2 BNC1 C11orf16 C1orf74 C4orf17 C9orf163 CALML5 CAPN14 CDC14C CFB CIMAP1B
CLDN8 CLNK CNGB1 CORO6 CRCT1 CRYBG2 CXCL17 CYP1A1 CYP1A2 DCDC2B DEFB118 DHRS9 DNAAF1 DSG3 DUOX1 DUOXA1 EPHX3 FABP2 FLJ31356 FNDC9 FOXH1 FUT6 GABARAPL3 GABRP GIPR
GJB4 GRAMD2A GRHL3 H19 HAMP IGFL1 IGHMBP2 IL17C IL1RN IL34 IL36A IL36G IL36RN IP6K3 IQCF5 IRX4 IVL KCNS1 KCP KHDC1L KLK13 KLK7 KRT13 KRT14 KRT16
KRT23 KRT31 KRT33B KRT4 KRT40 KRT5 KRT6A KRT6B KRT6C KRT78 KRT83 KRTDAP LGI4 LOC100131316 LOC100131655 LOC100505515 LOC100506206 LOC100506446 LOC100506795 LOC100507362 LOC100507378 LOC100507429 LOC147646 LOC389458 LOC441869
LOC494558 LOC728012 LPCAT4 LTO1 LY6D MIOX MORN3 MRPL21 MS4A5 MUC16 MUC4 MXD1 NCCRP1 NGB NLRP7 NPB NTN1 NUTM1 OR10H1 OR10H3 PADI3 PAQR7 PDIA2 PER1 PERM1
PGLYRP4 PHYHD1 PI3 PKP1 PLCH2 PNLDC1 PNLIPRP3 PROP1 PRSS27 PSCA PTHLH QRICH2 RAPGEFL1 RHCG RNASE7 RNF39 RRAD SAA3P SACK1C SBSN SCNN1B SCNN1G SERPINB13 SERPINB7 SLAMF9
SLC44A4 SNCG SPATA31H1 SPINK6 SPOCK2 SPRR1A SPRR1B STEAP4 SUN3 TBX6 TCP11 TGM1 TGM5 TLR2 TPCN2 TPD52L3 TRIM17 TSGA10IP TSKS TTC41P TTC9 WFDC12 WFDC5 WNT4 ZNF503-AS1
ZNF541
